Set: lymphoblastoid cell line
Species: Homo sapiens
Database: Harmonizome dataset TISSUES Text-mining Tissue Protein Expression Evidence Scores
Description: Human cell line from tissue infected with Epstein-Barr virus, resembling a lymphoblast. (BRENDA Tissue and Enzyme Source Ontology, BTO_0000773)
Set type: tissue
Association: protein-tissue associations from automated text-mining of biomedical literature
Measurement: association by text-mining

Genes (1641):
IL2 CD4 TP53 CASP3 CASP8 LCK HLA-A ANXA5 FASLG ATM DCK TNFSF10 FADD DHFR FPGS GRHL1 PDLIM7 CASP9 PARP1 TYMS IFNA1 INSR JUN CD19 BAX
ERVW-1 HLA-B BCL2L1 HPRT1 TNF PLCG1 NFAT5 CD58 IL2RA TAT SRC H2AX CD247 ZNF713 HLA-DRB1 FYN SPATC1L LYRM9 SLC35A5 FRMD4B NFKBIA ITGA4 ICAM1 AKT1 CDA
CD7 BCL2 TFRC RFXANK ITGAL B2M CD80 XIAP ADA DNTT TOP1 CD5 INS GRB2 CD69 LCP2 TRAC PTPN11 CBL CCND3 FN1 PTPA MRAP MDM2 TK1
ABCB1 FMR1 REL ASRGL1 VCAM1 CASP10 CDKN1A LTA CDK2 BCR TOM1 PRF1 DGUOK CD38 CDKN2A TMEM132D MYC HLA-C ABL1 PRKDC HLA-DQA1 XPA NR3C1 CD40 ITGA5
VAV1 PNP CYP1A2 CHL1 CES1 CXCL12 AIFM1 TXN SYK RBPJ PTPRD CADM1 TF CYP2C9 HRAS CD2 IL6 CARD17P CNTN5 NT5E CCR5 HLA-DRB5 SPN SATB1 IGHV3-30
MAPK8 CASP2 GART GZMB WRN PTPN12 STAT1 CD34 LPO CD79A BRCA1 FCER2 ATL2 NCAM1 CASP6 DNMT3B CD22 CR2 FANCA ACOT1 HLA-E PSMB5 CD81 DTYMK GADD45A
APRT CDK4 MSH2 CD59 GHR DIABLO CYP2D6 HLA-DMA HDAC9 LAT CSF2 SH2D1A MAPRE2 FOS IL4 IL1B CD44 TNFRSF10B CCNB1 CYP2D7 APOBEC3G CFH CD40LG HSP90AA1 CDK6
BCL2L11 CYP2A6 RP9 C1R ASNS BTK ORMDL3 HSP90AB1 APAF1 CD9 SLC29A1 DNMT1 CYP1A1 HLA-F HCG4P11 BATF TNFRSF1A CFLAR UHRF1 CTPS2 IL1A CD3G ITK CREB1 BIRC5
VIL1 CASP7 MTAP HSPA4 RELA EVPL BCL11B PPIA PPIG AKAP8 GAPDH IFNB1 MYB JAK3 LYN DNAAF9 CCND2 CALM2 CALM3 PRPF31 CALM1 IGHV4-39 PAX5 UPF3B TNFSF13B
SDC1 STAT3 CXCR4 PTPN3 CRKL JAK2 ADK GSTA3 INPP5D GSTA4 GSTA2 ETS1 MTOR METTL9 GSTA1 NBN LMNB1 SELL FBXO41 DIDO1 DCTD CAT DUSP7 IMPDH1 JAK1
DECR1 CD1A C1GALT1C1 SIRAL2 PTEN FCN3 HLA-DQB3 ACTG1 TPMT BRCA2 XRCC6 IGF1 CD55 RABL2A RABL2B CDKN2B CD28 PAK2 NPM1 H3-7 TASL H3-3B H3-3A CYP2E1 CD86
RUNX1 PARVA PIGA CIITA HLA-DRB4 CTCF KNTC1 ATIC ACTB JUND PDE6D TAL1 NUCLEOLIN CDK1 FKBP1A XPC RNASEL LGALS1 VPS37D ICAM3 FASTK SOD2 HSPA8 TCF3 ALB
RPL38 AHCY SMPD2 CD47 TYK2 IL2RG RPL9 MECP2 CHD6 ETV6 CYP2C19 GSDMB RIPK1 XRCC4 METTL6 RPL35A NOTCH1 CD53 CYP3A4 ITGB2 FKBP5 NUP153 CRK IFNA2 TMEM123
GLB1 WAS NDUFV2 UNG B3GAT1 BIRC2 GNG8 IL10 H4C3 H4C2 H4C1 H4C6 H4C5 H4C4 H4C12 H4C11 H4C9 H4C8 H4C15 H4C14 SLAMF1 H4C13 H4C16 TMEM11 PI4K2B
OR10A4 CFI CYFIP1 OAT RASGRP1 BIRC3 DMBT1 TRAF1 CCNT1 BID IRF4 PMAIP1 PPP1CA DHX32 CD82 TOP3A CDC25C DNAH8 PRDX5 ERCC2 UGCG STAT5A ABCC3 MLH1 CD99
SMPD1 NFKBIB TACR1 HLCS EIF3M CDKN1B PLEK PREB HLA-DPB1 BCAR1 NT5C3A SRSF1 FXN ZNF43 BACH2 SLC25A36 CACNA2D4 TC2N RHCE SLC28A3 DAXX CCND1 CYTH1 RNASEH2A TERT
DDX51 RB1 BST2 TGFB1 KMT2A TMPO GGH IL6R EGR1 CD37 TINF2 CES2 TNFRSF10A KLRK1 LUC7L3 RPL34 DDX60L SELE PRIM1 NDUFA5 C1orf35 SNRPN HTT RHD RPS6KB1
MNT EMD PTPRC MED12L SLC35G1 H2AC20 H2AC18 H2AC19 CHEK1 BTN3A2 CCR9 ZFAT DPP4 BPIFC CD33 DNMT3A IGF1R GNLY CD63 TYMP TERF1 LIG1 NFATC2 DEPDC1B STIM1
MAT2B MRPL23 CD3D SNX7 TLX3 HTRA2 TRIM62 TCL1A MCRIP2 MSH6 TAC1 BLM MKRN3 CSN1S1 C6orf120 LGALS9 USPL1 IKBKB HDAC1 FUT4 DHODH SF3A3 PIP4P1 ATR ARHGAP44
CCL3 HLA-DQB1 CENPV IKZF1 ITGA2 TSPO POU2F2 LONP1 CXCR1 SRSF7 CALR ITGB7 CD276 CD6 GZMA CCL25 WDR45 SIT1 TOP2B SERPINH1 IDE SHKBP1 COLQ GSTM4 MAPK3
CD48 NBPF10 THAP1 EZR CCT8 FBXO6 MICB CYP2B6 CD1B FAS RRM2B CD226 CTPS1 PMS2 PPEF1 SPIB CTLA4 IMPDH2 TLX1 PRKCH TP53I11 TRIM39 FOLR1 MICA FUT7
CAST CXCL8 TRIM5 PDPR ACP3 RNASE1 CYP2C8 ECHDC3 TDP1 KRAS HNRNPK NUDT1 YY1 TRADD BRD4 TRAF3 PRL AUTS2 LGALS4 PRPF8 RAC3 LIG4 CNOT9 RAD50 VPS50
GADD45GIP1 GLIS2 RAC1 PCNA IRF2 TUBA1A SKAP1 MIR17 NT5C2 HLA-DPA1 H2BC9 FOLR2 COLGALT1 IL3 H2BC5 ARHGDIA CD24 GABRQ DDB2 PGK1 IGLV7-43 PRR5L FAF1 IFNGR2 TCERG1
IGHG2 EIF4EBP1 PDLIM5 ZBTB21 PRPF39 DRG2 ABCC4 SETX DCP1B ABCC5 PSORS1C1 MCC NBPF9 NBPF15 TNFRSF21 TAPT1 IL7 ARGLU1 POLR2J XBP1 CD74 H2BC7 H2BC4 EPHX1 MME
PPP3CA RAD51 WDR82 CDK9 CREBBP EGR2 ANXA1 KHDRBS1 CD244 UPF3A MRE11 CHEK2 ETS2 RYR1 TMEM185A BCL6 ST6GAL1 GRAP2 IGHV3-9 KPNB1 PCDHGA12 MGAM STYK1 CCR7 DIP2B
CFAP70 MOGS THY1 RNF111 SPHK2 CNTN2 MACROH2A1 RAI1 PEG10 MZF1 MAP3K4 GPC1 WT1 IFNA4 PPP6C ZHX2 NTHL1 EIF4E FECH RPS17 CTSS KLRD1 PPP1R26 POLD1 ULBP2
PNMA6A SLC5A6 PPP5C IER2 ZPBP2 GAB2 MSRB2 PPP3CC HLA-G MSRA CD79B FANCC PRR20C PRR20E NFYA BCORL1 ERCC5 OGG1 PPP2CB KMO AKAP13 GCAT XRCC1 DNAJB1 P4HB
NKX2-5 ITFG1 ENTPD6 RO60 PAX2 STMN1 UBC LMO2 SGMS1 ITPR1 SIGLEC10 MYO1G MPO ZNF708 ENGASE GABRB3 TMC6 P4HA3 PPP2CA IL16 EIF2AK2 PPP1CB RPL36AL CMC4 TPI1
RPS24 RAG2 HNRNPA2B1 EIF4G1 KCNS3 GATA3 PRKCB H2BC26 H2BC18 IRAG2 MAP3K1 NIPA2 RAB3IP RACK1 ATP2A3 PPP3CB ENDOD1 ORAI1 GLO1 H2BC1 SLC22A16 HSPA5 MINK1 CTRL CRTAP
HINFP IGHV4-34 AMBP RAD21 RCN2 FAM167A EEF1A1 CR1 GZMH PI3 DYNLT1 HSP90B1 MAPK14 OSBPL5 MAT2A PPP1CC NGFR MIR181C PTPN1 ULBP3 MUTYH PPIB PHB2 FLNB UBB
ABCA2 HEXIM2 H2AC14 H2AC7 CARS1 H2AC12 H2AJ ITGAM CHERP UBL7 ABCC1 MACROH2A2 MIRLET7C ADCY2 H2AC17 H2AB1 H2AB2 H2AZ2 PRR20A DNTTIP1 H2AC11 PDE4D HMSD PAFAH2 PTS
NOP58 AICDA ARL4A AVEN NEIL2 ZNF18 CTSC GRK3 EXOC4 STRN3 UPP1 GINS1 H2AC8 H2AC4 TUBB6 CSTB UBA6 PLK1 LEF1 HNRNPDL DDX60 ZSCAN1 SLC9A9 PUM3 DPH2
APBB1IP IFIH1 SERPINA4 MNX1 NOP56 TRAF4 HRG C9orf72 PSMD1 GLRX CPLX2 DGCR8 STN1 LSM7 RAB9A GPR155 CAMK4 MCTP2 PPP1R10P1 PPP4C CD70 RRAGD RNGTT MERTK PLK2
MRPL3 POU2F1 ABCG2 STAT6 MSH3 CCKBR MGAT5 CD151 FLT3 PTPN13 GSK3B RAC2 RCSD1 APPL1 GABRA5 SLC29A2 HNRNPC TSSK3 SLC22A5 G6PD ITGB3 MBP ZNF415 RGS1 MAGIX
LYNX1 SERPINB9 COPS5 LAMP1 AURKA NUP88 GPR162 GPR152 XKR4 UBE3A CDC25A LDLR KIR3DL1 FBXO10 CCL3L1 SERPINB6 DDX20 NCCRP1 STX16 MAPK1 HAX1 CDC42 MSN FTL TCF12
TBP STXBP1 KCNN2 MGMT CD8A CABS1 APOB EIF4G3 SNRPA DISC1 PTK7 RPS11 DPP8 SELPLG MIR22 IFNGR1 KLRC3 RPS27A MAPK9 SMC1A MIR222 RPL11 GLIPR1 USP16 EP300
TNFSF8 IL15 MMP2 SLC28A2 CD1E FCGR1A GPR132 ZMPSTE24 BUD23 NPB ADAR ZNF33A HAS1 PTAFR RUNX3 SLC41A2 TMEM245 UCN SCYL1 ASB1 ANK3 NLRP7 CD83 NT5C1A FGR
RPA2 KDM1A OPRK1 DRAP1 AHR ID1 NXF5 AFF1 BCL2A1 DOK1 PWP1 HCK EXO1 AGL PRKD2 TSKU LTF CHM DDX21 TNFRSF8 F2 MMP9 PXN CXCR2 IFT54
MCL1 MOB2 SP1 IGHD3-10 IL5 ZBTB16 SEBOX ULK3 HNRNPA1 BIK CASD1 ADAM28 MX2 GPR37L1 ALPL ADAM15 PNO1 SCGB1D1 ID4 CD72 LAT2 UCK1 ICAM2 GPR135 CAB39L
APC CANX VTCN1 UCKL1 KIR2DL2 STAT2 U2AF2 PRPF40B C1GALT1 HCFC1 EDC4 BECN1 PPP3R1 FKBP4 NFKB2 HS6ST3 ESRRA CAPN2 RCC1 EBF1 HRK NFKB1 NME7 CDKN1C HADHA
MBD2 PPIE ITGB8 PSEN2 PRKCE GNB1 UBE3B CRBN MLH3 NUMA1 POLR2F ST6GAL2 PSME3 HSPD1 ALPG PHF21A ITGB6 SLC29A3 RAG1 ALPP KLRB1 RDX ERBB2 GHITM IGF2
CDKL5 KCNH7 ENDOG DR1 POLDIP3 PRKCA PALM2AKAP2 F2R PTPN6 CFP EGFR ARV1 PHB1 NFATC1 RRM1 SMPX PSEN1 DNAJA1 AATF LY6H CTSA SLC6A7 FBXL2 UHMK1 RANGAP1
SRGN SLC19A1 EIF2AK4 TMSB4X GRAP OR1E1 TLE3 SPA17 PMS1 RUVBL2 UCK2 NRAS ZNF16 NLGN3 UBASH3A TXK IRF5 ULBP1 ITPR3 TAF11 RHBDD1 TSPYL5 CEBPE LBR CDKN2D
MEST ANK1 SH2B3 ABHD12 ESD ADARB2 BIRC7 GIMAP5 ST6GALNAC4 MCM6 ATRIP C1QBP IL4R RGS16 GBGT1 CCR4 MTX3 SLCO3A1 NAA20 FYB1 HBZ TXNIP APBA1 TARS1 GDI2
MAP2K4 WNT16 SRSF5 RANBP1 ADAM17 MIA2 ABL2 STAG3 PBX1 PPAT LDB3 CLNS1A SLURP1 UBD NMT1 SNRPE RELB PLD3 DOCK2 EHMT2 PPP2R5C MAPK15 SIGLEC14 BTNL9 USP11
RBM25 HNF4A SIGLEC9 PPIF CXCR5 PRAP1 GNG12 DMWD PSMG1 SNRNP27 MAP4K2 MTMR1 NFIL3 CEACAM1 B4GALT6 ARHGAP8 DAZAP2 BLNK ALG3 APOBEC3H MOAP1 GLYCAM1 CCR1 DOCK5 CHML
SNED1 ITGA6 KLF2 KPNA2 CDC50A IKBKG TNFRSF13B SYCP1 NELFB TMEM53 RPL23A MAP4K5 CES5A RAB5C H3-5 AADAC APOBEC3D MTO1 MAP4K1 YWHAE CCL15 CES3 ZNF195 ZNF347 ELAVL1
DGKZ ABCE1 CYFIP2 MAP3K20 PDPK1 USHBP1 RORA TSG101 BTG2 AK6 MUS81 CAMKV GIN1 MAPK11 ADAM7 EPHB6 CSK CNTLN MIR187 CXCL6 NFKBIL1 PACSIN2 VAMP7 RNLS ANXA6
ILF3 CSPG4 CXCR3 PKN1 CAND2 SLC17A9 GSTP1 DPP9 PIGF SYCP3 DNASE1L3 THRA CCRL2 DCXR EIF3I PRG2 LRP1B MMP28 CILK1 NFKBIE NKX6-1 SLC2A14 PIF1 BCL2L10 PPP1R13L
TOMM40 GADD45B FUT8 SGO2 PSMB8 HOXB8 ZNF521 CTU2 SLC1A7 RECQL4 DUSP1 RASA1 ADORA3 TXNRD3 PDCL PFKFB2 TBL3 CFL1 SLC4A3 AKAP1 IGBP1 MCM4 HOXB5 HSD3B2 CLEC16A
GTF2F1 STAT5B PDE4A MTHFD1 SIRT2 RCAN1 CCAR1 VDAC1 CXCL13 HIRA PRKAR2B DCLRE1C YWHAZ VRK1 TENT4A CCL19 GH2 PTPRA IRF1 MAML1 SDHC TNS1 DYNC1H1 UMPS PPP1R14A
VPREB1 ZFP36 HECA SLC28A1 RNMT GFPT1 SARS1 IGH GRIN3B MAG FBXO17 PTK2B NUTF2 CCR2 EHMT1 RGS7BP SLC14A2 NLE1 CD46 MMUT FDFT1 KAT5 EED TACR2 IL1RN
AMFR CCT2 TSPAN7 PIKFYVE CCL21 B3GALNT1 MAPRE1 POU2AF1 RRAD AOX1 SDHD SDHB PIM2 SELENBP1 LYL1 CST7 PADI4 PEX10 REV3L DEK UCHL3 PLAGL1 MED10 BBC3 CYP51A1
DDN PDS5B SGO1 PNMA2 MED28 PTPRF MMP11 RRAS GRM8 BCL6B OCA2 MVP HNRNPU ASXL1 SPINK2 SOX2 TSC22D3 AKT1S1 ITGAE YRDC NANOG C4A NUCKS1 GH1 ISG20
SDF4 MARCKSL1 CLTA KDM1B NCS1 RPP21 MCOLN1 TLR1 IL7R SHROOM2 SRSF4 CCNF MRPL12 STARD3 NFYB CACNA2D3 CSF3R PTGDR CSF2RA TLR5 PDE4C URI1 PRB3 RBSN APOBEC3B
HS6ST2 PTGFR ENTPD2 LOX SLC12A3 NR1I3 GRIK4 LSP1 NME1 MMP25 NEIL3 GUCA1B TBL1XR1 MAPKAPK2 LGALS3 PROCR HMGB2 SESN1 MATR3 NUP214 HMGA1 EPS15 NECTIN2 BNIP1 PTPRCAP
SMAD7 SSB EZH2 ITGA1 MT4 PTPN22 E2F4 SMARCA4 SMARCA1 FANCL DFFB EGR3 NFU1 KCNK2 MGAT4C SDC4 MPZL1 AHRR MTRR FAU AKAP11 EXOC6 HINT1 OR10K2 CD8B
DAP3 TIAL1 CISH FDX1 CUX1 KIF20A ESYT1 GSDME PTK2 JAG1 SET SKP2 OPRPN FKBP2 TNFRSF25 HEBP2 TYRO3 MARK3 SFTPA2 PDCD11 PEF1 PRMT1 MAPT SRP72 CSNK2A1
FES PAK1 PDE1B CCL7 CHAT PMEL HYLS1 FUT2 ABCA3 CIP2A PRLR MMP16 TARS2 ABCB4 ABCB7 NEIL1 UBIAD1 HLTF CDK10 TLR3 CNMD RERE SYVN1 GNE PRPS2
FEN1 CYP20A1 CPSF4 RAB2A HLA-DQA2 SOCS2 XIRP1 AKAP17A ALOX5 MAP2 SOS1 HIF1AN ROCK2 MIR100 MSLN SCX WNT3 RDH5 RAB8A SRRM1 BOC PTGER4 PPCDC PRKACB DNM2
IFNA21 UTF1 NCOA1 CXCL11 TNFRSF12A MT-ATP8 PLA2G4A TKT IPO4 HSPH1 CDR2 YJU2B RAB11B ZFX IFNA17 SCN3A FUCA1 IL12B S100A4 ALDH4A1 GUK1 RAN GSTO1 APEX1 PDE8A
TWIST2 HIVEP1 DHPS MIR19A ADAM10 TBX1 FOXG1 IPO8 SDC2 ERP29 MTX1 AVP PGLS RFC2 TMEM175 DPT PSMB4 TET1 SRXN1 GRIA4 RBMXL1 SUMO1 SLC67A1 SFTPA1 HOXB7
MACROD1 CCR6 BCL2L2 CERS5 SFN WNT10A PFKFB1 F8A1 F8A2 DDX6 ATAD2 EEF2 SOCS3 MPIG6B PPM1D NDST1 FUT1 RAD51C COIL HSPA6 GNA15 HDAC3 IGFBP4 IL32 ANP32A
KIR3DL3 MAN2C1 IRF6 GNA11 MARS1 CD1C SPTB CMPK1 DLK1 GNS MGAT4B TRIM45 RPL10 KIF5B FCHSD2 MYBL2 PARG ASGR2 SCN8A PPT1 FGF6 SFTPB ST3GAL2 PDZK1IP1 RBMX
GSTM1 ITGAD IPO5 TAGLN2 PICK1 BUB1 ASGR1 MIR146A NFX1 RNH1 C8B UEVLD MIR210 H1-3 LILRB1 VPS11 SPRY2 IFNAR2 TNFSF11 TCN2 EHD1 MSX2 TLR2 AK3 GHRH
RAD52 MGAT4A CLDN4 CLEC3A CEACAM3 ISG15 BMX CCNG1 UBA1 NCR1 TNFRSF11A SLCO1A2 IGFBP6 SFMBT1 BCL10 MX1
